Cardiac Hypertrophy
Homo sapiens, Harmonizome dataset DisGeNET Gene-Phenotype Associations

an increase in size of the cardiac tissue, not due to increased cell number (Experimental Factor Ontology, EFO_0002503)

Link: https://www.disgenet.org/browser/0/1/0/C1383860
Set type: phenotype
Association: gene-phenotype associations curated from genetic association studies
Measurement: genetic association by data aggregation from genome-wide association and other genetic association studies

Genes (84):
- ADRA1B (adrenoceptor alpha 1B)
- ADRA2A (adrenoceptor alpha 2A)
- ADRA2C (adrenoceptor alpha 2C)
- AGT (angiotensinogen)
- AGTR1 (angiotensin II receptor type 1)
- AHR (aryl hydrocarbon receptor)
- AKAP5 (A-kinase anchoring protein 5)
- AKT1 (AKT serine/threonine kinase 1)
- AOC1 (amine oxidase copper containing 1)
- ATP2A2 (ATPase sarcoplasmic/endoplasmic reticulum Ca2+ transporting 2)
- BAMBI (BMP and activin membrane bound inhibitor)
- CABIN1 (calcineurin binding protein 1)
- CAV1 (caveolin 1)
- CAV3 (caveolin 3)
- CCND2 (cyclin D2)
- CPT1B (carnitine palmitoyltransferase 1B)
- CTF1 (cardiotrophin 1)
- CYP1A1 (cytochrome P450 family 1 subfamily A member 1)
- CYP1B1 (cytochrome P450 family 1 subfamily B member 1)
- CYP2E1 (cytochrome P450 family 2 subfamily E member 1)
- DMD (dystrophin)
- EDN1 (endothelin 1)
- ESRRG (estrogen related receptor gamma)
- FGF1 (fibroblast growth factor 1)
- FGF2 (fibroblast growth factor 2)
- FHL2 (four and a half LIM domains 2)
- FNDC5 (fibronectin type III domain containing 5)
- GAS6 (growth arrest specific 6)
- GATA4 (GATA binding protein 4)
- GLRX3 (glutaredoxin 3)
- GRK2 (G protein-coupled receptor kinase 2)
- GSK3B (glycogen synthase kinase 3 beta)
- GSN (gelsolin)
- HAND2 (heart and neural crest derivatives expressed 2)
- HDAC2 (histone deacetylase 2)
- HIF1A (hypoxia inducible factor 1 subunit alpha)
- HMOX1 (heme oxygenase 1)
- HRC (histidine rich calcium binding protein)
- HTR2B (5-hydroxytryptamine receptor 2B)
- IDH2 (isocitrate dehydrogenase (NADP(+)) 2)
- IGF1 (insulin like growth factor 1)
- IL18 (interleukin 18)
- IL1B (interleukin 1 beta)
- ITPR2 (inositol 1,4,5-trisphosphate receptor type 2)
- LIF (LIF interleukin 6 family cytokine)
- MFN2 (mitofusin 2)
- MT2A (metallothionein 2A)
- MYBPC3 (myosin binding protein C3)
- MYOCD (myocardin)
- NKX2-5 (NK2 homeobox 5)
- NOS3 (nitric oxide synthase 3)
- NPPA (natriuretic peptide A)
- NPPB (natriuretic peptide B)
- NPR1 (natriuretic peptide receptor 1)
- PIK3CG (phosphatidylinositol-4,5-bisphosphate 3-kinase catalytic subunit gamma)
- PLD1 (phospholipase D1)
- PLD2 (phospholipase D2)
- PLPP3 (phospholipid phosphatase 3)
- POMC (proopiomelanocortin)
- PPARA (peroxisome proliferator activated receptor alpha)
- PPARD (peroxisome proliferator activated receptor delta)
- PRKAA2 (protein kinase AMP-activated catalytic subunit alpha 2)
- PRKCA (protein kinase C alpha)
- PRKCB (protein kinase C beta)
- PRKCZ (protein kinase C zeta)
- RAF1 (Raf-1 proto-oncogene, serine/threonine kinase)
- RBCK1 (RANBP2-type and C3HC4-type zinc finger containing 1)
- REN (renin)
- ROCK2 (Rho associated coiled-coil containing protein kinase 2)
- RRAD (RRAD, Ras related glycolysis inhibitor and calcium channel regulator)
- SHC1 (SHC adaptor protein 1)
- SIRT4 (sirtuin 4)
- SIRT6 (sirtuin 6)
- SLC2A4 (solute carrier family 2 member 4)
- SOD2 (superoxide dismutase 2)
- SOX4 (SRY-box transcription factor 4)
- SRC (SRC proto-oncogene, non-receptor tyrosine kinase)
- STAT3 (signal transducer and activator of transcription 3)
- TBX20 (T-box transcription factor 20)
- TNF (tumor necrosis factor)
- TNNT2 (troponin T2, cardiac type)
- TRIM63 (tripartite motif containing 63)
- TRPC1 (transient receptor potential cation channel subfamily C member 1)
- UCP2 (uncoupling protein 2)
